Organism: Drosophila melanogaster
Source: Alliance of Genome Resources curated wild-type expression

Genes expressed here (2):
- Delta (delta): (larval stage, immunohistochemistry) PMID:8330521; (prepupal stage P3, immunohistochemistry) PMID:8330521
- mwh: (pupal stage P7, immunohistochemistry) PMID:18723886; (pharate adult stage P14, immunohistochemistry) PMID:18723886; 11 more

Structure: wing hair
The posteriorly oriented trichome of a cell of the wing blade. Each cell makes one of these trichomes at its posterior vertex.
Identifier: FBbt:00004340
Parent terms: is a trichome; part of wing
